MGI Mammalian Phenotype Level 4 2024
Organism: Mus musculus
Source: Enrichr
Each entry lists genes associated with a phenotype.

Absent Caudal Vertebrae MP:0004653: Acan, Lfng, THUMPD3-AS1, Wnt5a, Rpl38, Sp8, Tacc3, Pcsk5
Absent Cerebellar Foliation MP:0000853: Reln, Dab1, Nfib, Cxcr4, Plxnb2, Atoh1, Lmnb2
Absent Cochlea MP:0003147: Tbx1, Eya1, Six1, Foxi1, Hoxa1, Pax2
Absent Cochlear Inner Hair Cells MP:0004397: Kcne1, Srrm4, Clrn1, Col11a1, Slc7a14, Tmprss3, Pou4f3
Absent Cochlear Nerve Compound Action Potential MP:0004416: Sox2, Whrn, Myo6, Slc17a8, Espn, Mir96
Absent Ectoplacental Cavity MP:0011207: Tfap2c, Arfrp1, Rab10, Prmt1, Hnf1b, Tln1, Exosc1, Rangap1
Absent Ectoplacental Cone MP:0001717: Tfap2c, Pou2f1, Sox2, Map2k1, Ppp1r8, Atad3a, Mapk1
Absent Embryonic Telencephalon MP:0013906: Hacd2, Hhex, Six3, Otx2, Mtor, Pcsk6, Lemd2
Absent Enamel MP:0003404: Enam, Pax9, Fam20c, Ambn, Sp6, Fam20a
Absent Endocochlear Potential MP:0004410: Scarb2, Kcnj10, Kit, Gjb6, Atp6v0a4, Foxi1, Slc26a4
Absent Endolymphatic Duct MP:0000041: Eya1, Shh, Dlx5, Gbx2, Hoxa1, Mafb, Slc25a13, Fgf3
Absent Endometrial Glands MP:0009097: Hoxa11, Lef1, Igf2r, Lhcgr, Wnt7a, Bmpr1b
Absent Epidermis Stratum Corneum MP:0001241: Kdf1, Ripk4, Chuk, Jup, Irf6, Brca2, Sfn, TP63
Absent Erythrocytes MP:0000215: Gfi1b, Lig1, Dnttip1, Mideas, Rapgef2, Ep400
Absent Estrus MP:0009021: Foxa2, Lhcgr, Ptprs, Nr2f2, Atm, Lepr, Timp1
Absent Extraembryonic Coelom MP:0011209: Arfrp1, Pelo, Rab10, Trim59, Tln1, Exosc1
Absent Eye Anterior Chamber MP:0010709: Foxc1, Tgfb2, Pxdn, Tgfa, Pax6, Pitx2
Absent Eye Pigmentation MP:0008480: Oca2, Bloc1s1, Bloc1s2, Slc45a2, Mitf, Fuz, Tyr
Absent Fibroblast Proliferation MP:0011705: Sp2, Myc, Txnrd1, Hus1, Map3k7, Dnm1l
Absent Fibula MP:0005430: Shh, Smoc1, Zbtb16, Fmn1, Nabp2, Rspo2, Pcsk5, Tbx3
Absent Follicular Dendritic Cells MP:0008201: Ighm, Cxcl13, Ltbr, Ltb, Cxcr5, Tnf, Map3k14, Tnfrsf1a
Absent Frontal Bone MP:0004376: Ski, Hspg2, Foxc1, Tcof1, Wdr19, Gtf2ird1, Sp8
Absent Gonial Bone MP:0008381: Ednra, Prrx1, Gas1, Fgfr1, Pitx1, Nkx3-2
Absent Guard Hair MP:0006365: Eda, Edaradd, Cux1, Traf6, Fgf20, Dsg4, Edar
Absent Hair Follicles MP:0000378: Ngfr, Shh, Ctnnb1, Cask, Ift27, Edar, TP63
Absent Heart Tube MP:0012081: Crb2, Prkci, Pdpk1, Prkar1a, Gata4, Nodal, Mixl1
Absent Hypoglossal Canal MP:0013826: Nsun2, Actn4, Sh3pxd2a, Gas1, H13, Chtop, Dbn1, Prrc2b
Absent Incus MP:0004318: Ednra, Emx2, Foxc2, Foxi3, Six1, Ece1
Absent Intersomitic Vessels MP:0012254: Poglut1, Pofut1, Ptprb, Adam10, Ovol2, Mib1
Absent Intervertebral Disk MP:0004683: Col2a1, KIAA1217, Mesp2, Flnb, Gli2, Pax1, Nkx3-2, Tbx18
Absent Lacrimal Glands MP:0001347: Ndst1, Fgf10, Otx1, Fign, Fgfr2, TP63
Absent Limb Buds MP:0004573: Hacd2, Elp1, Fgf10, Fgfr1, Hus1, Fn1, Fgfr2
Absent Limbs MP:0000549: Grip1, Fgf10, Ptpn6, Wnt3, Fgfr2, TP63
Absent Liver MP:0011877: Npm1, Icmt, Hhex, Cav3, Myo10, Thap1
Absent Lower Incisors MP:0004791: Lef1, Pax9, Nfic, Satb2, Fst, Inhba, Msx1, Gli2
Absent Lymph Node Germinal Center MP:0008523: Irf4, Bcl6, Pou2af1, Tnf, Traf2, Cd40lg, Nfkb2
Absent Mammary Gland MP:0000629: Lef1, Hr, Nrg3, Fgfr2, Tbx3, TP63
Absent Mandibular Coronoid Process MP:0004912: Tbx1, Hhat, Dlx5, Pax9, Dlx6, Chrd, Otx2, Rspo2
Absent Marginal Zone B Cells MP:0008183: Zeb1, Ltbr, Tnfrsf13c, Dock8, Lta, Nkx2-3
Absent Metanephros MP:0011366: Wt1, Grem1, Lhx1, Osr1, Lamc1, Six1, Fgfrl1, Pax2
